Disease: Martsolf syndrome 1
Species: Xenopus laevis
Database: Alliance of Genome Resources disease annotations
Description: A syndrome characterized by intellectual deficit, congenital cataract, and hypogonadotropic hypogonadism that has material basis in homozygous or compound heterozygous mutation in RAB3GAP2 on chromosome 1q41.
Identifier: DOID:0111586
Synonyms: MARTS1
Parent terms: is a Martsolf Syndrome
Evidence codes: IEA electronic annotation

Associated genes (1):
- rab3gap2.L (RAB3 GTPase activating non-catalytic protein subunit 2 L homeolog): implicated via orthology, IEA based on RAB3GAP2 (Hsa)
